Organism: Mus musculus
Source: miEAA, GO Annotations indirect mature

microRNAs (2):
- mmu-miR-190a-5p
- mmu-miR-26a-5p

microRNA set: P-type manganese transporter activity (GO:0140613)
